mitochondrion-derived vesicle (GO:0099073)
Mus musculus, miEAA, GO Annotations indirect mature

microRNAs (3):
mmu-miR-15a-5p mmu-miR-26a-5p mmu-miR-17-5p
